Disease: spinal muscular atrophy with lower extremity predominant 2A
Species: Homo sapiens
Database: Rat Genome Database disease ontology annotations
Description: A spinal muscular atrophy with lower extremity predominance that is characterized by early childhood onset of muscle weakness and atrophy predominantly affecting the proximal and distal muscles of the lower extremity, although some patients may show upper extremity involvement and that has material basis in heterozygous mutation in the BICD2 gene on chromosome 9q22.
Identifier: DOID:0070349
Synonyms: GOWER'S MUSCULAR DYSTROPHY; SMALED2A; spinal muscular atrophy, lower extremity-predominant, 2A, AD; spinal muscular atrophy, lower extremity-predominant, 2A, autosomal dominant; spinal muscular atrophy, lower extremity-predominant, 2A, childhood onset, autosomal dominant; spinal muscular atrophy with lower extremity predominance 2A
Parent terms: is a spinal muscular atrophy with lower extremity predominant
Evidence codes: IAGP association of genotype and phenotype

Genes annotated directly (2):
- BICD2 (BICD cargo adaptor 2): IAGP from OMIM; IAGP from ClinVar PMID:17576681; IAGP from ClinVar PMID:21208200; 5 more
- TIA1 (TIA1 cytotoxic granule associated RNA binding protein): IAGP from ClinVar PMID:25741868
